Set: Globe disease
Species: Homo sapiens
Database: Enrichr library Jensen DISEASES
Set type: genes associated with a disease
Resource: http://diseases.jensenlab.org/

Genes (68):
- ABCA1 (ATP binding cassette subfamily A member 1)
- ADCY2 (adenylate cyclase 2)
- ANXA6 (annexin A6)
- AP1B1 (adaptor related protein complex 1 subunit beta 1)
- ASPA (aspartoacylase)
- BCL11B (BCL11 transcription factor B)
- BMP6 (bone morphogenetic protein 6)
- CA8 (carbonic anhydrase 8 (inactive))
- CADM2 (cell adhesion molecule 2)
- CAPN9 (calpain 9)
- CDH8 (cadherin 8)
- CHAF1B (chromatin assembly factor 1 subunit B)
- CHD4 (chromodomain helicase DNA binding protein 4)
- CLSTN2 (calsyntenin 2)
- CNTN5 (contactin 5)
- CTNND2 (catenin delta 2)
- DAB2 (DAB adaptor protein 2)
- DENND1A (DENN domain containing 1A)
- DHX15 (DEAH-box helicase 15)
- DIPK2A (divergent protein kinase domain 2A)
- DNAH9 (dynein axonemal heavy chain 9)
- E7EMW9
- EIF2AK4 (eukaryotic translation initiation factor 2 alpha kinase 4)
- EIF3H (eukaryotic translation initiation factor 3 subunit H)
- ERI1 (exoribonuclease 1)
- FABP5 (fatty acid binding protein 5)
- FAM241A (family with sequence similarity 241 member A)
- FHIT (fragile histidine triad diadenosine triphosphatase)
- FLI1 (Fli-1 proto-oncogene, ETS transcription factor)
- GABRG3 (gamma-aminobutyric acid type A receptor subunit gamma3)
- GATA4 (GATA binding protein 4)
- GCOM1 (GCOM1, MYZAP-POLR2M combined locus)
- H7BYV4
- HABP2 (hyaluronan binding protein 2)
- KCNMB2 (potassium calcium-activated channel subfamily M regulatory beta subunit 2)
- KLF5 (KLF transcription factor 5)
- KNG1 (kininogen 1)
- LPP (LIM domain containing preferred translocation partner in lipoma)
- MFAP3L (microfibril associated protein 3 like)
- MIPEP (mitochondrial intermediate peptidase)
- MSRA (methionine sulfoxide reductase A)
- MTOR (mechanistic target of rapamycin kinase)
- NUDCD1 (NudC domain containing 1)
- OR5M3 (olfactory receptor family 5 subfamily M member 3)
- PARP8 (poly(ADP-ribose) polymerase family member 8)
- PDE7A (phosphodiesterase 7A)
- PDGFRA (platelet derived growth factor receptor alpha)
- PLPPR5 (phospholipid phosphatase related 5)
- PML (PML nuclear body scaffold)
- PPP1R3B (protein phosphatase 1 regulatory subunit 3B)
- PTPRD (protein tyrosine phosphatase receptor type D)
- PTPRN2 (protein tyrosine phosphatase receptor type N2)
- RNF135 (ring finger protein 135)
- ROS1 (ROS proto-oncogene 1, receptor tyrosine kinase)
- RPTOR (regulatory associated protein of MTOR complex 1)
- RUNX1 (RUNX family transcription factor 1)
- SAMD5 (sterile alpha motif domain containing 5)
- SCML4 (Scm polycomb group protein like 4)
- SEMA4F (ssemaphorin 4F)
- SFRP4 (secreted frizzled related protein 4)
- SLC8A3 (solute carrier family 8 member A3)
- SPTBN1 (spectrin beta, non-erythrocytic 1)
- SRPK2 (SRSF protein kinase 2)
- TAC1 (tachykinin precursor 1)
- TACC2 (transforming acidic coiled-coil containing protein 2)
- TPT1 (tumor protein, translationally-controlled 1)
- WIPF3 (WAS/WASL interacting protein family member 3)
- ZNF692 (zinc finger protein 692)
